protein-containing complex disassembly
Homo sapiens, Harmonizome dataset GO Biological Process Annotations 2025

Link: http://amigo.geneontology.org/amigo/term/GO:0032984
Set type: biological process
Association: gene-biological process associations from curated gene annotations
Measurement: association by literature curation

Genes (67):
ABCE1, AFG2B, APEH, ATG12, ATG14, BECN1, CHMP1A, CHMP1B, CHMP2A, CHMP2B, CHMP4B, CHMP4C, CHMP5, CHMP6, CHMP7, CLN3, EPG5, ETF1, GABARAP, GABARAPL1, GABARAPL2, GSPT1, GSPT2, HEMK1, HSPA8,
IRGM, LAMP2, LIX1, LIX1L, MAP1LC3A, MAP1LC3B, MAP1LC3B2, MAP1LC3C, MFSD8, MYC, PEX10, PEX12, PEX14, PEX2, PEX5, PIF1, PIK3C3, PIK3R4, PYM1, RNF103-CHMP3, RPL23, RUBCNL, SMAD7, SNAP29, SNX14,
STX17, TANK, TECPR1, TSG101, UBQLN1, UVRAG, VAMP7, VAMP8, VCP, VIPAS39, VPS16, VPS33A, VPS33B, VPS4A, VPS4B, VTI1B, WIPI2
